microRNA set: TTC28
Species: Homo sapiens
Database: miEAA, miRTarBase mature

microRNAs (33):
hsa-miR-1271-3p, hsa-miR-129-5p, hsa-miR-1296-3p, hsa-miR-182-5p, hsa-miR-20b-3p, hsa-miR-214-5p, hsa-miR-3190-5p, hsa-miR-3675-3p, hsa-miR-3688-3p, hsa-miR-374c-3p, hsa-miR-378a-3p, hsa-miR-3926, hsa-miR-4496, hsa-miR-4727-3p, hsa-miR-4786-5p, hsa-miR-5093, hsa-miR-548c-3p, hsa-miR-548s, hsa-miR-550a-3-5p, hsa-miR-550a-5p, hsa-miR-5588-3p, hsa-miR-5690, hsa-miR-651-3p, hsa-miR-6514-3p, hsa-miR-6741-5p,
hsa-miR-6748-5p, hsa-miR-6771-3p, hsa-miR-6811-3p, hsa-miR-6849-3p, hsa-miR-6866-5p, hsa-miR-6885-3p, hsa-miR-7977, hsa-miR-877-5p
